Organism: Schizosaccharomyces pombe
Source: Gene Ontology annotations
Aspect: biological process
Evidence codes: IBA biological aspect of ancestor

Genes annotated directly (1):
- mks1 (protein Mks1): involved in, IBA

GO term: mitochondria-nucleus signaling pathway
The series of molecular signals that forms a pathway of communication from the mitochondria to the nucleus and initiates cellular changes in response to changes in mitochondrial function.
Identifier: GO:0031930
Synonyms: mitochondria-nucleus signal transduction; mitochondrial signaling pathway; mitochondrial signalling pathway; retrograde response
Parent terms: is a intracellular signal transduction
